# RWJ-61907

Organism: Homo sapiens
Source: Probes & Drugs

Targets (5):
- BOTA: biochemical pActivity 5.34
- F2 (coagulation factor II, thrombin): biochemical pActivity 5.28
- KINA: biochemical pActivity 4.51
- S100B (S100 calcium binding protein B): biochemical pActivity 4.7
- SPO0F: biochemical pActivity 4.51
